Organism: Xenopus tropicalis
Source: Alliance of Genome Resources disease annotations
Evidence codes: IEA electronic annotation

Associated genes (1):
- pomt2 (protein-O-mannosyltransferase 2): implicated via orthology, IEA based on POMT2 (Hsa)

Disease: autosomal recessive limb-girdle muscular dystrophy type 2N
An autosomal recessive limb-girdle muscular dystrophy that has material basis in homozygous or compound heterozygous mutation in the POMT2 gene on chromosome 14q24.3.
Identifier: DOID:0110298
Synonyms: LGMD2N; LGMDR14; limb-girdle muscular dystrophy, autosomal recessive 14; limb-girdle muscular dystrophy-dystroglycanopathy, POMT2-related; limb-girdle muscular dystrophy-dystroglycanopathy, type C2; limb-girdle muscular dystrophy, type 2N
Parent terms: is a autosomal recessive limb-girdle muscular dystrophy
